multinucleate multiseptate cell
Schizosaccharomyces pombe, PomBase single-locus phenotype annotations

A cell morphology phenotype in which a cell has two or more nuclei and more than one septum per cell.

Identifier: FYPO:0005277
Parent terms: is a multinucleate; is a multiseptate cell
Child terms with annotated genes: multinucleate multiseptate vegetative cell (62)

Genes whose perturbation gives this phenotype (1):
- adn2 (transcription factor): adn2+ (wild_type, Overexpression, microscopy) PMID:23236291

Further genes annotated to more specific terms (62):
naa25, spt20, ain1, spt8, nrm1, rpb7, mbx1, nda3, sep1, imp2, par1, orb6, sgf73, ulp1, ace2, pmh1, chs2, cdc15, sec10, ckb1, cdt1, rng2, lsd1, rng3, rst2,
cdc16, sid1, fkh2, mkh1, pab1, lsd2, mcs6, cdc7, myo2, mid1, pck1, pkd2, rgf3, adn3, pxl1, myp2, act1, byr4, erg4, cdc4, sec8, sec6, atf1, myo1, mob1,
csc1, plo1, ppb1, bir1, ucp3, spt7, rho1, cdc8, grn1, lkh1, scw1, sec9
